microRNA set: hydrogen peroxide biosynthetic process (GO:0050665)
Species: Homo sapiens
Database: miEAA, GO Annotations indirect mature

microRNAs (149):
- hsa-miR-6742-5p
- hsa-miR-6769a-5p
- hsa-miR-15b-5p
- hsa-miR-6796-5p
- hsa-miR-6756-5p
- hsa-miR-548s
- hsa-miR-372-5p
- hsa-miR-520e-3p
- hsa-miR-320a-3p
- hsa-miR-520d-3p
- hsa-miR-3167
- hsa-miR-328-5p
- hsa-miR-373-3p
- hsa-miR-92b-5p
- hsa-miR-6511a-5p
- hsa-miR-197-3p
- hsa-miR-520a-3p
- hsa-miR-520f-3p
- hsa-miR-372-3p
- hsa-miR-513b-3p
- hsa-miR-2467-3p
- hsa-miR-619-5p
- hsa-miR-7107-5p
- hsa-miR-3122
- hsa-miR-876-5p
- hsa-miR-4665-3p
- hsa-miR-4768-3p
- hsa-miR-365a-3p
- hsa-miR-520g-3p
- hsa-miR-6748-5p
- hsa-miR-450a-1-3p
- hsa-miR-5193
- hsa-miR-186-3p
- hsa-miR-24-3p
- hsa-miR-6733-5p
- hsa-miR-20b-5p
- hsa-miR-219b-3p
- hsa-miR-6513-5p
- hsa-miR-6847-5p
- hsa-miR-1290
- hsa-miR-335-5p
- hsa-miR-6134
- hsa-miR-1247-3p
- hsa-miR-491-5p
- hsa-miR-3926
- hsa-miR-6739-5p
- hsa-miR-16-5p
- hsa-miR-93-5p
- hsa-miR-216a-5p
- hsa-miR-361-3p
- hsa-miR-4662b
- hsa-miR-4647
- hsa-miR-365b-3p
- hsa-miR-302f
- hsa-miR-17-5p
- hsa-miR-5010-3p
- hsa-miR-4472
- hsa-miR-7855-5p
- hsa-miR-455-3p
- hsa-miR-615-3p
- hsa-miR-636
- hsa-miR-195-5p
- hsa-miR-4747-5p
- hsa-miR-5196-5p
- hsa-miR-887-5p
- hsa-miR-4474-3p
- hsa-miR-6807-5p
- hsa-miR-302c-3p
- hsa-miR-339-5p
- hsa-miR-520b-3p
- hsa-miR-4284
- hsa-miR-6745
- hsa-miR-3165
- hsa-miR-554
- hsa-miR-155-5p
- hsa-miR-150-5p
- hsa-miR-1234-3p
- hsa-miR-302a-3p
- hsa-miR-595
- hsa-miR-6849-3p
- hsa-miR-4447
- hsa-miR-6778-3p
- hsa-miR-124-5p
- hsa-miR-4668-5p
- hsa-miR-3913-5p
- hsa-miR-216b-5p
- hsa-miR-105-5p
- hsa-miR-519d-3p
- hsa-miR-6749-3p
- hsa-miR-5699-3p
- hsa-miR-302b-3p
- hsa-miR-4483
- hsa-miR-363-5p
- hsa-miR-3612
- hsa-miR-5588-3p
- hsa-miR-378a-3p
- hsa-miR-520c-3p
- hsa-miR-1293
- hsa-miR-7109-5p
- hsa-miR-628-5p
- hsa-miR-4661-3p
- hsa-miR-6787-3p
- hsa-miR-3151-5p
- hsa-miR-7853-5p
- hsa-miR-6124
- hsa-miR-6791-3p
- hsa-miR-660-3p
- hsa-miR-3190-5p
- hsa-miR-6829-3p
- hsa-miR-206
- hsa-miR-4421
- hsa-miR-4469
- hsa-miR-7977
- hsa-miR-6766-5p
- hsa-miR-302d-3p
- hsa-miR-1827
- hsa-miR-6788-3p
- hsa-miR-650
- hsa-miR-106b-5p
- hsa-miR-4649-3p
- hsa-miR-342-3p
- hsa-miR-671-5p
- hsa-miR-15a-5p
- hsa-miR-6885-5p
- hsa-miR-383-3p
- hsa-miR-4786-3p
- hsa-miR-6795-5p
- hsa-miR-6771-3p
- hsa-miR-2114-5p
- hsa-miR-377-3p
- hsa-miR-302e
- hsa-miR-1910-3p
- hsa-miR-6887-5p
- hsa-miR-3919
- hsa-miR-3065-3p
- hsa-miR-106a-5p
- hsa-miR-4433a-3p
- hsa-miR-20a-5p
- hsa-miR-5004-3p
- hsa-miR-3123
- hsa-miR-6769b-5p
- hsa-miR-6516-5p
- hsa-miR-6499-3p
- hsa-miR-1228-3p
- hsa-miR-4426
- hsa-miR-153-5p
- hsa-miR-526b-3p
- hsa-miR-520h
- hsa-miR-3153
